# CREB1-23762244-HIPPOCAMPUS-RAT

Organism: Rattus norvegicus (genes given as human orthologs)
Source: Harmonizome dataset ChEA Transcription Factor Binding Site Profiles
Set type: transcription factor binding site profile
Association: gene-transcription factor binding site profile associations from low-throughput or high-throughput transcription factor functional studies
Measurement: association by data aggregation

Genes (2350):
AAAS, AACS, AAMP, AARS1, ABCB6, ABCC5, ABCF2, ABCF3, ABHD16A, ABHD2, ABLIM2, ABT1, ACAD9, ACBD4, ACIN1, ACKR4, ACLY, ACO2, ACOX3, ACP2, ACSS2, ACTB, ACTL6A, ACTN1, ACTR1A,
ACTR1B, ACTR3B, ADAM11, ADAMTS1, ADAMTS17, ADAR, ADCK5, ADIPOR1, ADISSP, ADNP, ADNP2, ADO, ADPGK, ADRM1, AFF4, AFG3L1P, AFTPH, AGBL5, AGFG2, AGPAT4, AHCYL1, AHCYL2, AKAP11, AKAP8L, AKIRIN1,
AKT1S1, AKT2, AKTIP, ALDH16A1, ALG12, ALG14, ALKBH5, AMBRA1, AMD1P2, AMIGO1, AMMECR1L, ANAPC10, ANAPC11, ANAPC13, ANKHD1, ANKRA2, ANKRD11, ANKRD13C, ANKRD17, ANKRD27, ANKRD34A, ANKRD9, ANKS1A, ANKZF1, ANP32A,
ANP32E, AOPEP, AP1G1, AP1M1, AP2B1, AP2M1, APH1A, APMAP, APOB, APOOL, APPBP2, APTX, ARAF, ARAP1, ARF1, ARF4, ARFGAP1, ARFGAP2, ARFGEF2, ARFIP1, ARFIP2, ARHGAP1, ARHGAP19, ARHGAP26, ARHGAP35,
ARHGEF17, ARHGEF7, ARHGEF9, ARID3B, ARID4A, ARIH1, ARIH2, ARL13B, ARL16, ARL4A, ARMC8, ARMH3, ARPC4, ARPP19, ARRDC4, ASB7, ASCC3, ASCL1, ASF1B, ASPHD1, ASXL1, ATAD2, ATAT1, ATF2, ATF3,
ATF4, ATF6B, ATF7, ATG12, ATG13, ATG16L1, ATG2A, ATG2B, ATG4A, ATG5, ATG7, ATG9B, ATL2, ATL3, ATM, ATP1A1, ATP5F1B, ATP5F1D, ATP5MC1, ATP5MC2, ATP6AP2, ATP6V0A1, ATP6V0B, ATP6V0C, ATP6V1A,
ATP6V1C1, ATP6V1E2, ATP9B, ATRIP, ATRX, ATXN1L, ATXN2L, ATXN7L1, ATXN7L2, ATXN7L3, AURKA, AXIN2, AZI2, AZIN1, B2M, B3GALNT2, B3GNT1, B3GNT9, B4GALNT4, B4GALT3, BABAM2, BACC1, BAD, BAG6, BAHCC1,
BANP, BAP1, BAZ1B, BBS9, BBX, BCAS3, BCL2L1, BCL2L11, BCL2L2, BDH1, BDP1, BECN1, BEGAIN, BET1, BICD2, BIN1, BIN3, BIRC6, BLOC1S4, BLOC1S6, BMAL1, BMF, BNIP3L, BOD1, BOD1L1,
BOK, BORCS6, BORCS7, BRAF, BRCA1, BRD10, BRD2, BRD3, BRF2, BRMS1, BRMS1L, BRPF1, BTAF1, BTBD3, BTBD9, BTG1, BTG2, BTRC, BUB3, BYSL, C11orf24, C11orf58, C12orf57, C16orf46, C18orf32,
C1D, C1orf35, C2CD3, C2orf42, C4orf33, C4orf46, C4orf51, C5orf15, C5orf22, C6orf62, C9, C9orf43, C9orf50, C9orf72, C9orf78, C9orf85, CAAP1, CABYR, CACNG7, CALCOCO1, CALM1, CALM2, CALM3, CALR, CALU,
CAMK2D, CAMK2N2, CAMLG, CAMTA1, CAMTA2, CAND1, CANX, CAP1, CAPG, CARM1, CASC3, CASP8AP2, CATSPER2, CBLB, CBLL1, CBR4, CBX4, CBX5, CBX8, CCAR2, CCDC134, CCDC159, CCDC167, CCDC184, CCDC25,
CCDC32, CCDC47, CCDC59, CCDC81, CCDC85B, CCDC85C, CCDC86, CCDC9, CCDC90B, CCDC92, CCDC9B, CCND3, CCNF, CCNG2, CCNH, CCNI, CCNK, CCNL1, CCNL2, CCNT1, CCNT2, CCNYL1, CCP110, CCPG1, CCR10,
CCT3, CCT4, CCT6B, CCT7, CCT8L1P, CD180, CD2BP2, CD46, CD74, CDADC1, CDC14B, CDC27, CDC34, CDC37, CDC37L1, CDC42, CDC50A, CDCA2, CDCA4, CDCA5, CDCA8, CDH15, CDIPT, CDK10, CDK11B,
CDK19, CDK2, CDK2AP2, CDK4, CDK5, CDK5R2, CDK8, CDKAL1, CDKN1A, CDNF, CDR2, CDV3, CEBPB, CEBPG, CELF3, CELF6, CELSR3, CENPK, CENPO, CEP120, CEP128, CEP131, CEP164, CEP41, CEP55,
CEP57, CEP57L1, CEP95, CEPT1, CERS6, CERT1, CES5A, CFAP20, CFAP68, CFL1, CGGBP1, CHAC1, CHCHD1, CHCHD3, CHCHD6, CHD2, CHD6, CHD8, CHEK1, CHERP, CHID1, CHKA, CHKB, CHLSN, CHMP1B,
CHMP2A, CHMP4B, CHMP7, CHP1, CHPF, CHRM4, CHUK, CIAO1, CIAO2A, CIART, CIC, CINP, CIRBP, CITED2, CKAP2L, CKAP5, CKB, CLBA1, CLCN3, CLDND1, CLEC16A, CLIC6, CLK3, CLPB, CLSTN3,
CLTB, CLTC, CLUH, CMIP, CMSS1, CMTR1, CNNM2, CNNM3, CNOT1, CNOT10, CNOT3, CNOT4, CNOT6, CNOT9, CNPY3, CNTN4, COA5, COA7, COL16A1, COL1A1, COPS8, COPZ1, COQ10B, COQ7, COX14,
COX5A, COX8A, CPD, CPEB4, CPN2, CPNE4, CPSF6, CR2, CREB1, CREB3L2, CREM, CRK, CRKL, CRTC2, CRY1, CRYZL1, CSDC2, CSDE1, CSE1L, CSNK1A1, CSNK1D, CSNK1G2, CSNK2A1, CSPP1, CSRNP1,
CSTF2T, CSTF3, CTC1, CTCF, CTDNEP1, CTDP1, CTIF, CTNND1, CTTNBP2NL, CTU2, CUTA, CWC25, CWF19L1, CXXC1, CYB561D1, CYB561D2, CYB5D2, CYB5R4, CYP51A1, CYRIA, CYSLTR2, CYTH2, DAD1, DARS2, DAXX,
DAZAP2, DBP, DCAF1, DCAF11, DCAF15, DCAF6, DCAF7, DCAF8, DCAKD, DCLK1, DCP1A, DCPS, DCTN2, DCTN3, DCTN4, DCTPP1, DCUN1D3, DCUN1D5, DDA1, DDB1, DDC, DDIT3, DDIT4, DDX17, DDX19B,
DDX23, DDX27, DDX28, DDX31, DDX49, DDX50, DDX52, DDX56, DEDD2, DEF8, DENND4A, DENND4B, DENND6B, DERL1, DERL2, DERL3, DGAT1, DGAT2, DGCR6, DGUOK, DHRS1, DHX30, DHX33, DHX36, DHX40,
DHX8, DIABLO, DIAPH1, DIAPH3, DIS3, DLG4, DNAAF19, DNAAF2, DNAJA1, DNAJA3, DNAJA4, DNAJB1, DNAJB12, DNAJB2, DNAJB5, DNAJB6, DNAJB9, DNAJC13, DNAJC27, DNAJC9, DNAL4, DNM2, DNM3, DNTTIP1, DOCK4,
DOLPP1, DPH3, DRC10, DTD1, DTL, DUS4L, DUSP1, DUSP23, DUSP3, DUSP6, DUSP7, DUSP8, DVL2, DYNC1I2, DYNLRB1, DYRK1A, DYRK1B, DZANK1, E2F1, E2F3, E4F1, EAF2, EBF3, ECD, ECEL1,
EDC3, EDEM3, EEF1A1, EEF1D, EEF1G, EEF2, EFNB2, EFR3A, EGF, EGLN3, EGR1, EHD4, EID1, EIF1, EIF2A, EIF2AK3, EIF2B1, EIF2B2, EIF2B4, EIF2S2, EIF3A, EIF3B, EIF4A1, EIF4A2, EIF4A3,
EIF4B, EIF4E, EIF4ENIF1, EIF4G2, EIF5A, EIPR1, ELAVL2, ELF2, ELFN2, ELK4, ELL, ELL2, ELMO2, ELMOD2, ELOC, ELOVL5, EMC2, EMC4, EMC7, EMD, EMG1, EMSY, EN1, ENDOV, ENHO,
ENPP5, ENSA, ENTPD6, ENTREP3, ENY2, EPB41, EPHB3, EPM2AIP1, EPN1, EPOP, EPRS1, EPS15, ERF, ERGIC2, ERI3, ERLIN2, ESCO1, ESPL1, ESRRA, ESS2, ESYT1, ESYT2, ETF1, ETNK2, ETV3,
ETV5, EVI5L, EXD2, EXO1, EXOC4, EXOC5, EXOSC7, EXOSC9, EXT1, EZR, FADS2, FAF1, FAF2, FAHD1, FAM117A, FAM131A, FAM135A, FAM168A, FAM174A, FAM185A, FAM216B, FAM53A, FAM53C, FAM76A, FAM78B,
FAM91A1, FANCD2, FAR1, FARSB, FASN, FASTK, FBRS, FBXL18, FBXL19, FBXL20, FBXO11, FBXO16, FBXO33, FBXO34, FBXO36, FBXO8, FBXO9, FBXW11, FBXW2, FBXW7, FBXW9, FCF1, FCHSD1, FDFT1, FDPS,
FDX2, FDXR, FEM1B, FER, FERMT2, FGF7, FHIP1B, FILIP1L, FIZ1, FKBP2, FKBPL, FLAD1, FMC1, FMNL3, FNBP4, FNTB, FOS, FOSB, FOSL2, FOXJ2, FOXN3, FOXO3, FOXRED1, FPGT, FRA10AC1,
FRAT1, FRMD5, FRYL, FTH1, FTO, FTSJ3, FUBP3, FXR2, FZD2, G3BP1, G3BP2, GABARAP, GABARAPL2, GABPA, GABPB1, GABPB2, GALK2, GALNT11, GAN, GANAB, GAPDH, GAR1, GAS1, GATAD2A, GATC,
GBF1, GCH1, GCLC, GDE1, GEMIN6, GGA1, GGNBP2, GGPS1, GHITM, GID4, GLA, GLE1, GLOD4, GLS, GMPPA, GMPPB, GMPR2, GNA14, GNAI2, GNAI3, GNB2, GNGT2, GNPDA1, GOLGA1, GOLGA3,
GOLIM4, GOLM2, GOLPH3, GOLPH3L, GOSR2, GOT1, GPAM, GPATCH2L, GPBP1, GPHN, GPR84, GPS1, GPS2, GPSM3, GPX4, GRAMD1B, GRAMD2A, GRHL1, GRK2, GRK6, GRN, GRWD1, GSE1, GSK3A, GSK3B,
GSPT1, GSTCD, GSTZ1, GTF2A1, GTF2B, GTF2F1, GTF2I, GTF3C1, GTF3C2, GTF3C4, GTPBP1, GTPBP10, GTPBP2, GUK1, H2AX, H2AZ2, H2BC6, H2BP2, H3-3B, HABP4, HAND2, HAPSTR1, HAT1, HAUS5, HBP1,
HDAC4, HDAC5, HDGFL2, HECA, HEMK2, HERC2, HERPUD1, HERPUD2, HES1, HEXIM1, HEXIM2, HGD, HIC1, HIC2, HID1, HIGD2A, HINFP, HIP1, HIPK1, HIRIP3, HK2, HLA-A, HLA-DMA, HLA-DOA, HLA-DOB,
HLA-DQA1, HLA-DQB1, HLA-DRB5, HLF, HM13, HMBS, HMG20A, HMGB1, HMGCR, HMGN3, HMGXB3, HNRNPA2B1, HNRNPA3, HNRNPAB, HNRNPC, HNRNPDL, HNRNPH1, HNRNPK, HNRNPL, HNRNPR, HNRNPUL1, HNRNPUL2, HOMER1, HOOK2, HOXC10,
HOXC8, HPS5, HS1BP3, HS3ST3B1, HSP90AB1, HSPA13, HSPA5, HSPA8, HSPBP1, HSPE1, HSPH1, HTT, HUWE1, HYAL2, HYOU1, IBA57, ICE2, ID1, ID2, ID3, IDH3B, IDI1, IER2, IER5L, IFRD1,
IFRD2, IFT122, IFT140, IFT172, IFT43, IFT52, IGBP1, IGSF9B, IKBKB, ILF3, ILRUN, IMPDH1, INCENP, ING1, ING2, ING3, ING4, INO80, INPP5A, INSIG1, INTS3, INTS5, INTS6, INTS9, INVS,
IP6K1, IPO11, IPO7, IPO9, IPPK, IRAK1BP1, IRF2BP1, IRF2BP2, IRF2BPL, ISCA1, ISCU, ISL1, ITFG2, ITPKC, IVNS1ABP, IWS1, JARID2, JMJD1C, JOSD1, JOSD2, JTB, JUN, JUNB, JUND, JUP,
KANSL1, KAT5, KAT6B, KAT7, KAT8, KATNB1, KCNAB2, KCNC3, KCNN3, KCNRG, KCTD7, KDELR1, KDM2A, KDM2B, KDM3A, KDM4A, KDM4B, KDM4D, KDM5A, KDM5B, KDM6A, KDM6B, KHDC4, KHSRP, KIAA1143,
KICS2, KIF18A, KIF1B, KIF26B, KIF2C, KIF3C, KIF5C, KIF7, KLC1, KLC2, KLF10, KLF13, KLF2, KLF4, KLF5, KLF6, KLF9, KLHDC10, KLHDC3, KLHDC4, KLHL11, KLHL12, KLHL15, KLHL18, KLHL25,
KLHL7, KMT2A, KMT2B, KMT2C, KMT2E, KMT5A, KMT5B, KMT5C, KPNA3, KPNB1, KREMEN1, KRTCAP2, KTN1, KYAT1, L3MBTL2, LAMTOR1, LAMTOR2, LANCL1, LANCL2, LAPTM4A, LARP4, LARP7, LARS1, LCLAT1, LCMT1,
LCMT2, LCORL, LDHA, LEKR1, LEMD3, LENG9, LEPROT, LETM2, LHX2, LIAS, LIN52, LIX1, LMAN2, LMAN2L, LMBR1, LMBR1L, LMBRD1, LMNA, LMO1, LMTK2, LMX1B, LNPEP, LNX2, LONP1, LRCH4,
LRIF1, LRIG2, LRRC14, LRRC57, LRRC59, LRRC8A, LRTOMT, LSG1, LSM2, LTA4H, LTN1, LUC7L, LYAR, M6PR, MACO1, MACROD2, MACROH2A1, MAEA, MAFF, MAFK, MAGI3, MAGOH, MAGOHB, MAML1, MAML3,
MAMSTR, MAN1B1, MANF, MAP1LC3A, MAP2K1, MAP2K3, MAP3K11, MAP3K13, MAP3K3, MAP3K7, MAP4, MAP9, MAPK6, MAPK7, MAPKAPK5, MAPRE1, MAPRE2, MARK2, MARK3, MATCAP1, MATCAP2, MATR3, MAX, MAZ, MBD1,
MBD6, MBIP, MBNL2, MCM5, MCM7, MCRS1, MCTS1, MDC1, MDH1, MDH1B, MDN1, ME2, MECR, MED11, MED13L, MED24, MED27, MED31, MED6, MED9, MEF2A, MEF2D, MEIS1, MEN1, MEPCE,
METTL1, METTL14, METTL17, METTL23, MEX3A, MEX3B, MFN2, MGA, MGME1, MIB2, MIDEAS, MIDN, MIEF1, MIEN1, MIF, MIMS1, MINK1, MKLN1, MLEC, MLF2, MLLT11, MLST8, MLXIP, MMAB, MMACHC,
MMGT1, MMP14, MMS19, MNT, MOAP1, MOB2, MOCS3, MOG, MON1B, MON2, MORC2, MORF4L1, MORF4L2, MORN1, MORN4, MPHOSPH9, MPPED2, MPZL3, MRE11, MRPL12, MRPL14, MRPL2, MRPL24, MRPL28, MRPL4,
MRPL41, MRPL47, MRPL48, MRPL49, MRPS12, MSANTD4, MSH5, MSI2, MSMO1, MSRB3, MTF1, MTF2, MTHFD1, MTHFR, MTMR4, MTREX, MTTP, MUL1, MVD, MXD1, MXD4, MXI1, MYD88, MYH10, MYH14,
MYH9, MYL6, MYNN, MYOD1, MYOZ1, MYPN, MYPOP, N4BP1, N4BP2L2, NAA20, NAA38, NAA40, NABP1, NABP2, NACAD, NANOS3, NAP1L2, NAP1L4, NAPA, NARS1, NASP, NCAPH2, NCBP2, NCBP3, NCDN,
NCK1, NCLN, NCOA2, NCOR2, NDC1, NDEL1, NDUFA10, NDUFA7, NDUFAF3, NDUFB2, NDUFB3, NDUFS3, NDUFS7, NDUFS8, NDUFV1, NECAP1, NECTIN1, NECTIN2, NEFH, NEFM, NEK1, NELFA, NEMF, NEU1, NF1,
NF2, NFATC2IP, NFE2L1, NFIL3, NFKB2, NFKBIB, NFKBID, NFKBIL1, NFX1, NFYB, NFYC, NGDN, NICN1, NIPA2, NIPAL3, NIPBL, NIT1, NLK, NMT1, NOC4L, NOL10, NOLC1, NOM1, NONO, NOP14,
NOP53, NOP58, NOVA1, NPHP1, NPM1, NR1D1, NR1D2, NR1H2, NR2C1, NR2C2, NR4A1, NR4A2, NR4A3, NR6A1, NRAS, NRDC, NRIP1, NRN1, NRXN2, NSD3, NSMCE3, NSRP1, NSUN6, NTHL1, NTMT1,
NUAK2, NUBP2, NUBPL, NUCB2, NUCKS1, NUDCD3, NUDT14, NUDT18, NUDT19, NUDT21, NUFIP1, NUFIP2, NUMA1, NUP133, NUP153, NUP155, NUP160, NUP214, NUP42, NUP98, NUS1, NUTF2, NXF1, OAT, OBSL1,
OCEL1, ODF2, ODF2L, OGA, OGDH, OGFR, OPA1, ORAI3, ORC5, ORMDL3, OS9, OSBP, OSBPL11, OSBPL2, OSBPL3, OSBPL8, OSER1, OTUB1, OTUB2, OTUD4, OTUD5, OTUD6B, OXR1, P4HB, PA2G4,
PABIR1, PABPC1, PABPN1, PACRG, PACRGL, PAFAH1B1, PAIP2, PAIP2B, PAK1IP1, PAN2, PANK1, PANK3, PAPOLA, PAPSS2, PAQR4, PARD6A, PARD6B, PARVA, PAXX, PC, PCBP1, PCBP2, PCDHB1, PCDHGC3, PCDHGC4,
PCED1A, PCF11, PCID2, PCLO, PCNA, PCNP, PCNT, PCYOX1L, PCYT1A, PCYT2, PDAP1, PDCD7, PDE10A, PDE4A, PDE4B, PDE4DIP, PDE6D, PDE8A, PDHB, PDK2, PEF1, PEG3, PELP1, PER1, PER2,
PEX12, PFN3, PGAP3, PGK1, PGK2, PGP, PGRMC2, PHAX, PHB1, PHF12, PHF20, PHF23, PHLPP1, PHTF2, PI4K2A, PIAS4, PICK1, PIGG, PIGM, PIK3C2A, PIK3C3, PIK3R3, PIK3R4, PIM1, PIM3,
PIN1, PINX1, PIP4K2B, PIP4P1, PITPNA, PJA1, PJA2, PKM, PKNOX1, PLA2G6, PLAA, PLCXD1, PLD3, PLEC, PLEKHA1, PLEKHH3, PLEKHJ1, PLK1, PLK2, PLRG1, PMVK, PNPLA3, PNPO, PNRC1, POC1A,
POFUT4, POGLUT2, POGZ, POLA1, POLB, POLD4, POLL, POLR1F, POLR2A, POLR3D, POM121, POMC, POP4, PPARA, PPFIA3, PPIA, PPIB, PPIG, PPIL4, PPM1A, PPM1B, PPM1D, PPM1G, PPM1N, PPOX,
PPP1R10, PPP1R11, PPP1R12B, PPP1R15A, PPP1R3F, PPP1R7, PPP2CA, PPP2R1A, PPP2R5A, PPP2R5B, PPP2R5C, PPP2R5D, PPP2R5E, PPP3R1, PPP4C, PPP4R3A, PPP4R3B, PPP6C, PPP6R1, PPP6R3, PPRC1, PPT2, PRCC, PRCP, PRDM11,
PRDM4, PREB, PREPL, PRIM1, PRKAB2, PRKACA, PRKACB, PRKAG1, PRKD2, PRKN, PRMT1, PRMT5, PROSER1, PRPF19, PRPF38A, PRPF38B, PRPF40A, PRPF6, PRR14L, PRR3, PRR7, PRRC2A, PRRC2C, PSAT1, PSD2,
PSEN1, PSKH1, PSMA5, PSMB10, PSMB2, PSMB5, PSMC3, PSMC4, PSMD11, PSMD3, PSMD7, PSME3, PSME3IP1, PSPH, PSTPIP2, PTEN, PTGES3, PTMA, PTMS, PTP4A1, PTPN2, PTPN23, PTPN4, PTPRN, PTRH1,
PUF60, PUM3, PURA, PURB, PUS10, PWP1, PWWP2A, QARS, QTRT2, R3HCC1L, R3HDM1, RAB10, RAB11A, RAB11B, RAB11FIP3, RAB14, RAB1A, RAB21, RAB2B, RAB30, RAB33B, RAB3C, RAB3GAP1, RAB40C, RAB4A,
RAB4B, RAB5A, RAB5B, RAB5C, RAB6A, RAB7A, RAB8A, RAB8B, RABGAP1, RABL3, RAD23A, RAD51, RAD51C, RALBP1, RALGAPA1, RALGAPB, RALGPS1, RANBP10, RANBP2, RANBP6, RANGAP1, RAP2A, RAPGEF6, RASAL2, RASSF7,
RBBP6, RBFOX1, RBFOX2, RBL1, RBM14, RBM15, RBM15B, RBM18, RBM22, RBM27, RBM3, RBM39, RBM4, RBM42, RBM4B, RBM6, RBM7, RBM8A, RBMX, RBPJ, RBX1, RC3H2, RCC2, RCCD1, RCE1,
RCL1, RCOR1, REEP2, REL, RELB, RERE, RETREG3, REX1BD, REXO2, RFC4, RFT1, RFX1, RFX3, RFX5, RGS9, RHBDD1, RHBDD3, RHEB, RHEBL1, RHOA, RHOB, RHOF, RHOQ, RIC8A, RIC8B,
RIMBP3, RIMOC1, RING1, RIOX1, RIPOR1, RLF, RMDN3, RNASEH1, RNASEH2A, RNF113A, RNF121, RNF126, RNF13, RNF141, RNF214, RNF31, RNF39, RNF4, RNF40, RNF44, RNF5, RNF7, RNFT2, RNH1, RNPS1,
RPE, RPL13, RPL13A, RPL24, RPL26, RPL34, RPL41, RPLP2, RPN2, RPP14, RPRD1A, RPRD1B, RPS13, RPS14, RPS19, RPS24, RPS27, RPS3, RPS6KA5, RPS6KB2, RPUSD2, RRBP1, RRM1, RRP1, RRP12,
RRP1B, RSAD1, RSBN1, RSF1, RSL24D1, RSRC1, RTF2, RTL6, RTRAF, RUNDC3A, RWDD4, SACM1L, SAFB2, SAMD14, SAMD4B, SAP130, SAP30, SAP30BP, SAR1A, SARAF, SARNP, SART1, SASS6, SCAI, SCAMP2,
SCD5, SCG2, SCRT1, SCYL1, SCYL2, SDF2, SEC11C, SEC16A, SEC22A, SEC23B, SEC23IP, SEC24A, SEC24C, SECISBP2, SEL1L, SELENOI, SEMA3B, SEMA4B, SEMA6A, SENP1, SENP2, SENP3, SENP5, SEPTIN2, SEPTIN7,
SERF2, SERTAD1, SERTAD2, SERTAD3, SESN3, SETD1A, SETD5, SF1, SF3B2, SF3B5, SFXN3, SGF29, SGIP1, SGTA, SH2B1, SH3BP5L, SH3GL3, SHARPIN, SHC1, SHF, SHISA7, SHOC2, SIAH2, SIDT2, SIK1,
SIK3, SIL1, SIN3A, SINHCAF, SIPA1L2, SIPA1L3, SKA2, SKIC2, SKIC8, SKIL, SKP1, SLAIN1, SLC20A1, SLC22A17, SLC22A8, SLC25A1, SLC25A11, SLC25A13, SLC25A16, SLC25A25, SLC25A28, SLC25A3, SLC25A33, SLC25A37, SLC25A4,
SLC25A42, SLC25A5, SLC30A5, SLC35B1, SLC35E1, SLC37A4, SLC38A10, SLC39A13, SLC39A3, SLC39A6, SLC39A7, SLC39A9, SLC3A2, SLC41A1, SLC43A2, SLC45A1, SLC66A2, SLC9D1, SLF2, SLX1B, SMAD7, SMARCA5, SMARCAD1, SMARCAL1, SMARCD2,
SMDT1, SMG7, SMIM14, SMPD3, SMPD4, SMU1, SNAP25, SNAPC1, SNAPIN, SND1, SNF8, SNRNP70, SNRPA, SNRPC, SNX13, SNX15, SNX16, SOAT1, SOCS3, SOD1, SON, SORL1, SORT1, SOS1, SOX12,
SOX4, SP1, SP2, SP4, SPAG4, SPAG7, SPAG9, SPCS2, SPG11, SPHK2, SPNS1, SPOCK2, SPOP, SPP2, SPRED1, SPRED2, SPRING1, SPRYD3, SPTLC1, SPTLC2, SPTSSA, SPTY2D1, SRA1, SREBF1, SREBF2,
SRF, SRGAP2, SRRD, SRRM2, SRRM4, SRSF1, SRSF11, SRSF2, SRSF3, SRSF6, SRXN1, SS18L2, SSBP2, SSC5D, SSNA1, SSPN, SSR4, SSTR2, SSU72, STAMBP, STARD4, STAT3, STIP1, STK11, STK16,
STK25, STK40, STN1, STRN, STT3A, STT3B, STX18, STX4, STX5, STX6, SUCO, SUFU, SUGP1, SUGT1, SULT4A1, SUN1, SUPV3L1, SUZ12, SWI5, SWSAP1, SYNCRIP, SYNJ1, SYT1, SYT4, SYT7,
SYVN1, TAF1, TAF10, TAF11, TAF2, TAF4B, TAF7, TAOK2, TAP1, TARBP2, TASP1, TATDN1, TAX1BP3, TBC1D10A, TBC1D10B, TBC1D15, TBC1D22A, TBC1D22B, TBC1D23, TBC1D31, TBC1D32, TBCB, TBCC, TBCCD1, TBL3,
TBP, TBX20, TBX3, TBXT, TCEAL8, TCERG1, TCF25, TCF4, TCOF1, TEAD1, TEF, TENM2, TERF2, TESK1, TEX36, TEX44, TFB1M, TFCP2L1, TFE3, TFPT, TGFBRAP1, THADA, THAP11, THAP4, THAP7,
THOC1, THOC6, THRAP3, THUMPD1, TIAL1, TICRR, TIMM22, TIMM44, TIMM50, TINF2, TIPRL, TKT, TLCD2, TLE1, TLE3, TLE4, TLN1, TLX3, TM9SF1, TM9SF2, TM9SF4, TMCO5A, TMED9, TMEM101, TMEM108,
TMEM109, TMEM11, TMEM115, TMEM120B, TMEM131, TMEM147, TMEM170A, TMEM175, TMEM179B, TMEM183A, TMEM198, TMEM203, TMEM208, TMEM218, TMEM222, TMEM231, TMEM237, TMEM248, TMEM256, TMEM258, TMEM33, TMEM39A, TMEM59, TMEM86A, TMEM94,
TMEM9B, TMUB1, TMUB2, TMX2, TNK2, TNKS, TNPO2, TNRC18, TNRC6B, TOB1, TOB2, TOGARAM1, TOM1, TOM1L2, TOMM40, TOMM6, TOP1, TOP2B, TOP3A, TOPBP1, TOR1AIP2, TOR1B, TP53BP1, TP53I11, TP53INP2,
TPD52L2, TPGS1, TPM3, TPP1, TPP2, TPR, TPRN, TPT1, TRA2A, TRA2B, TRAF2, TRAF4, TRAF7, TRAK2, TRAPPC8, TRAPPC9, TRIB1, TRIB3, TRIM26, TRIM39, TRIM41, TRIM44, TRIM45, TRMT1L, TRMT2A,
TRMT44, TRMT6, TRMT61A, TROAP, TRPC3, TRPC4AP, TRPM7, TRUB1, TSC22D1, TSC22D2, TSC22D3, TSGA10, TSHZ2, TSLIG3A, TSPAN18, TSPAN31, TSPYL2, TSPYL4, TSSC4, TTBK2, TTC1, TTC14, TTLL13, TTLL5, TTPAL,
TUBA1A, TUBA1C, TUBA4A, TUBB2A, TUBB3, TUBB4B, TUBD1, TUBE1, TUBGCP3, TUBGCP6, TUFM, TUSC2, TUT1, TUT7, TWF1, TXLNG, TXN2, TXNDC11, TXNDC16, TXNIP, TXNL1, TXNL4B, TXNRD1, TYSND1, TYW1,
U2AF1, U2AF1L4, U2SURP, UBA52, UBAC1, UBALD1, UBALD2, UBAP1, UBAP2, UBB, UBE2B, UBE2C, UBE2G1, UBE2I, UBE2M, UBE2N, UBE2O, UBE2Q1, UBE4A, UBFD1, UBL3, UBN1, UBN2, UBP1, UBQLN1,
UBR1, UBR2, UBR4, UBTF, UBXN4, UCHL5, UFD1, UGGT1, ULK2, UMPS, UNK, UQCC4, UQCRFS1, UQCRQ, USE1, USF1, USF3, USP1, USP14, USP16, USP19, USP2, USP22, USP25, USP28,
USP32, USP36, USP38, USP42, USP5, USP53, USP8, USP9X, USPL1, UTP18, UVRAG, UVSSA, UXT, VAMP1, VAMP3, VAPA, VAV3, VCL, VCP, VCPIP1, VCPKMT, VDAC1, VEZT, VGF, VIM,
VIPAS39, VKORC1L1, VMP1, VPS18, VPS37A, VPS37B, VPS4B, VPS51, VPS52, VPS72, WAPL, WARS1, WARS2, WASF1, WASF2, WASHC4, WASHC5, WBP1L, WBP2, WDHD1, WDR12, WDR26, WDR27, WDR3, WDR33,
WDR36, WDR4, WDR43, WDR45B, WDR47, WDR48, WDR53, WDR59, WDR6, WDR74, WDR90, WEE1, WHR1, WIZ, WNT7A, WRNIP1, WSB1, XAB2, XBP1, XIRP1, XKR6, XPNPEP1, XPNPEP3, XPO1, XPO4,
XRCC4, XRCC6, XRN1, XRN2, YIF1A, YIF1B, YIPF2, YIPF4, YTHDC2, YTHDF1, YTHDF3, YWHAG, YWHAQ, YWHAZ, YY1, ZBTB11, ZBTB20, ZBTB21, ZBTB22, ZBTB3, ZBTB37, ZBTB38, ZBTB43, ZBTB5, ZBTB7A,
ZBTB7B, ZBTB8B, ZC3H10, ZC3H11A, ZC3H18, ZC3H3, ZC3H4, ZC3H6, ZCCHC2, ZCCHC7, ZCRB1, ZDHHC12, ZDHHC16, ZDHHC24, ZDHHC4, ZDHHC5, ZDHHC9, ZER1, ZFAND2A, ZFAND2B, ZFAND5, ZFAND6, ZFAT, ZFC3H1, ZFP36L2,
ZFP91, ZFR, ZFR2, ZFYVE1, ZFYVE21, ZFYVE27, ZHX1, ZHX2, ZMAT3, ZMIZ1, ZMYND8, ZNF142, ZNF143, ZNF169, ZNF2, ZNF219, ZNF266, ZNF335, ZNF367, ZNF394, ZNF410, ZNF43, ZNF436, ZNF451, ZNF503,
ZNF511, ZNF512, ZNF513, ZNF516, ZNF585A, ZNF597, ZNF628, ZNF655, ZNF687, ZNF76, ZNF787, ZNF799, ZNF800, ZNF839, ZNF91, ZNFX1, ZNG1A, ZNRD2, ZRANB1, ZSCAN22, ZSWIM1, ZSWIM4, ZSWIM7, ZSWIM8, ZWILCH

Study: PMID:23762244
